Organism: Homo sapiens
Source: Harmonizome dataset WikiPathways Pathways 2024
Set type: pathway
Association: protein-pathway associations from curated pathways
Measurement: association by literature curation

Genes (17):
CPT1A CPT2 HADHA EHHADH ACSL1 SLC25A20 PECR ACSF2 ACADVL HADH ACSL4 ECI1 ACSL3 ACADS SCP2 ACADM ACADL

Set: Mitochondrial long chain fatty acid beta oxidation
Link: https://www.wikipathways.org/pathways/WP368.html
